GO term: adrenal gland development
Species: Canis lupus familiaris
Database: Gene Ontology annotations
Description: The process whose specific outcome is the progression of the adrenal gland over time, from its formation to the mature structure. This gland can either be a discrete structure located bilaterally above each kidney, or a cluster of cells in the head kidney that perform the functions of the adrenal gland. In either case, this organ consists of two cells types, aminergic chromaffin cells and steroidogenic cortical cells.
Identifier: GO:0030325
Parent terms: is a gland development; part of endocrine system development
Child terms with annotated genes: adrenal cortex development (1)
Aspect: biological process
Evidence codes: IEA electronic annotation

Genes annotated directly: involved in, IEA (5):
- WNT11 (Wnt family member 11)
- CRHR1 (corticotropin releasing hormone receptor 1)
- SALL1 (spalt like transcription factor 1)
- WT1 (WT1 transcription factor)
- STRA6 (signaling receptor and transporter of retinol STRA6)

Further genes annotated to more specific terms (1):
- CITED2 (Cbp/p300 interacting transactivator with Glu/Asp rich carboxy-terminal domain 2)
